# congenital myopathy 1A

Organism: Mus musculus
Source: Alliance of Genome Resources disease annotations
Evidence codes: IEA electronic annotation; TAS traceable author statement

A congenital myopathy that is characterized by muscle weakness primarily affecting the proximal muscles of the lower limbs beginning in infancy or early childhood, although later onset of symptoms has been reported and that has material basis in heterozygous mutation in the ryanodine receptor-1 gene (RYR1) on chromosome 19q13. Heterozygous mutation in the RYR1 gene also causes susceptibility to malignant hyperthermia-1 (MHS1), patients with CMYP1A are at risk for MHS. Biallelic mutations in the RYR1 gene cause autosomal recessive CMYP1B, which shows overlapping features, but is typically more severe.

Associated genes (3):
- Ryr1 (ryanodine receptor 1, skeletal muscle): implicated, TAS (Ryr1<tm1.1Dhm>) PMID:19959667; TAS (Ryr1<tm1Tno>) PMID:7515481; TAS (Ryr1<m1Nisw>) PMID:25564733 | implicated via orthology, IEA based on unc-68 (Cel); IEA based on RYR1 (Hsa)
- Ryr2 (ryanodine receptor 2, cardiac): implicated via orthology, IEA based on unc-68 (Cel)
- Ryr3 (ryanodine receptor 3): implicated via orthology, IEA based on unc-68 (Cel)

Identifier: DOID:3529
Synonyms: autosomal dominant congenital myopathy 1A; CCD; CCO; central core disease; central core disease of muscle; central core diseases
Parent terms: is a autosomal dominant disease; is a autosomal recessive disease; is a congenital myopathy
